Organism: Homo sapiens
Source: Harmonizome dataset DISEASES Text-mining Gene-Disease Association Evidence Scores 2025
Set type: disease
Association: gene-disease associations from automated text-mining of biomedical literature
Measurement: association by text-mining

Genes (91):
IL1RN, LPIN2, PSTPIP2, CRP, IL36RN, PSTPIP1, HPGD, IL36R, IL1B, IL1A, TNF, SLCO2A1, MEFV, TNFSF11, CARD14, FBLIM1, MVK, IL6, PLG, IL17A, IL38, IL36B, NLRP12, IL1RAP, BGLAP,
PTH, IL1R1, TNFRSF11B, NOD2, CYP2C19, NLRP3, NUDT16L1, IL36G, CYP51A1, IFNG, CASP1, PLPP2, IL18, ADA2, TNFRSF11A, VAT1L, IL18BP, IL10, DKK1, CD4, TGFB1, TNFRSF1A, SOST, IL4, LACC1,
CXCL8, PLCG2, IGF1, PLPP3, PSMB8, IL37, ALB, ACP5, SP7, PLD5, NLRC4, PYCARD, TYK2, SH3BP5, RBCK1, IL22, WDR1, PSMB4, RUNX2, IFNA1, IL36A, CD1E, PTDSS1, GIMAP4, NOMO3,
CD8A, CD1A, NOMO2, HLA-B, NLRP1, CD1B, NOMO1, PSMA3, SH3BP2, MYD88, CCL3, CTSK, PRTN3, CD1C, LEMD3, CYP3A4

Gene list: Periostitis
